Disease: Crouzon syndrome-acanthosis nigricans syndrome
Species: Danio rerio
Database: Alliance of Genome Resources disease annotations
Description: A syndrome characterized by Crouzon-like features, premature synostosis of cranial sutures, and acanthosis nigricans that has material basis in heterozygous missense mutation in the FGFR3 gene on chromosome 4p16.
Identifier: DOID:0111161
Synonyms: CAN; Crouzon-dermoskeletal syndrome; Crouzonodermoskeletal Syndrome; Crouzon syndrome with acanthosis nigricans
Parent terms: is a autosomal dominant disease; is a syndrome; is a Crouzon syndrome; is a acanthosis nigricans
Evidence codes: IEA electronic annotation

Associated genes (1):
- fgfr3 (fibroblast growth factor receptor 3): implicated via orthology, IEA based on FGFR3 (Hsa)
